# negative regulation of telomerase activity

Organism: Homo sapiens
Source: Harmonizome dataset GO Biological Process Annotations
Set type: biological process
Association: gene-biological process associations from curated gene annotations
Measurement: association by literature curation

Any process that stops or reduces the activity of the enzyme telomerase, which catalyzes of the reaction: deoxynucleoside triphosphate + DNA(n) = diphosphate + DNA(n+1). (Gene Ontology, GO_0051974)

Genes (8):
- CERS1 (ceramide synthase 1)
- MEN1 (menin 1)
- PIF1 (PIF1 5'-to-3' DNA helicase)
- PINX1 (PIN2 (TERF1) interacting telomerase inhibitor 1)
- PML (PML nuclear body scaffold)
- POT1 (protection of telomeres 1)
- PPARG (peroxisome proliferator activated receptor gamma)
- TERF1 (telomeric repeat binding factor 1)

Link: http://amigo.geneontology.org/amigo/term/GO:0051974
